Plasma cell, Peripheral blood
Homo sapiens, CellMarker 2.0

Cell Ontology: CL:0000786
Papers: Plasma cell generation from B-lymphocytes via CD27/CD70 interaction. Leukemia & lymphoma 2000 (PMID 10706444) | C-kit receptor (CD117) expression on plasma cells in monoclonal gammopathies. Leukemia & lymphoma 2004 (PMID 15512818) | Derailed B cell homeostasis in patients with mixed connective tissue disease. Human immunology 2013 (PMID 23608739) | Utility of CD54, CD229, and CD319 for the identification of plasma cells in patients with clonal plasma cell diseases. Cytometry. Part B, Clinical cytometry 2015 (PMID 26130131) | Single-cell landscape of immunological responses in patients with COVID-19. Nature immunology 2020 (PMID 32788748) | Single-Cell RNA Sequencing Analysis of the Immunometabolic Rewiring and Immunopathogenesis of Coronavirus Disease 2019. Frontiers in immunology 2021 (PMID 33936072) | Effects of sex and aging on the immune cell landscape as assessed by single-cell transcriptomic analysis. Proceedings of the National Academy of Sciences of the United States of America 2021 (PMID 34385315) | A preliminary study of KAT2A on cGAS-related immunity in inflammation amplification of systemic lupus erythematosus. Cell death & disease 2021 (PMID 34718330)
Tissue: Peripheral blood
Condition: normal

Marker genes (14):
- CD27 (CD27 molecule): experiment (PMID 10706444, 23608739, 34718330)
- IRF4 (interferon regulatory factor 4): experiment (PMID 34718330)
- JCHAIN (joining chain of multimeric IgA and IgM): reported as IGJ; experiment (PMID 34718330)
- XBP1 (X-box binding protein 1): experiment (PMID 34718330)
- MZB1 (marginal zone B and B1 cell specific protein): experiment (PMID 32788748, 34385315, 35250975)
- KIT (KIT proto-oncogene, receptor tyrosine kinase): reported as CD117; experiment (PMID 15512818)
- IGKC (immunoglobulin kappa constant): experiment (PMID 33936072, 35095917)
- ICAM1 (intercellular adhesion molecule 1): reported as CD54; experiment (PMID 26130131)
- LY9 (lymphocyte antigen 9): reported as CD229; experiment (PMID 26130131)
- CD79A (CD79a molecule): experiment (PMID 35172892)
- CD38 (CD38 molecule): experiment (PMID 23608739, 32788748, 35172892)
- SLAMF7 (SLAM family member 7): reported as CD319; experiment (PMID 26130131)
- IgD: experiment (PMID 23608739)
- CD19 (CD19 molecule): experiment (PMID 23608739)
